Gene list: Dependence on respirator [Ventilator] or supplemental oxygen
Species: Homo sapiens
Database: Enrichr library PheWeb 2019
Set type: genes mapped to variants associated with a trait
Resource: http://pheweb.sph.umich.edu/

Genes (12):
- CDIN1 (CDAN1 interacting nuclease 1)
- CSMD1 (CUB and Sushi multiple domains 1)
- DCDC2 (doublecortin domain containing 2)
- DYSF (dysferlin)
- FOXG1 (forkhead box G1)
- IL12B (interleukin 12B)
- RDX (radixin)
- RFX7 (regulatory factor X7)
- RP11-62N21.1
- ZBTB16 (zinc finger and BTB domain containing 16)
- ZC3H11D (zinc finger CCCH-type containing 11D)
- ZNF280D (zinc finger protein 280D)
